Organism: Caenorhabditis elegans
Source: WormEnrichr library Phenotypes WormBase 2018
Set type: genes associated with a phenotype

Genes (69):
Y32G9B.1, cap-1, vha-1, tomm-40, unc-45, arf-5, act-4, noah-2, rab-11.1, F49C12.12, hmgr-1, snr-1, cyk-4, lin-41, atln-1, nmt-1, tba-1, nmy-2, copd-1, snap-29, ect-2, oops-1, szy-4, pcf-11, snap-1,
rga-3, copz-1, rab-1, osgn-1, ostd-1, sna-3, copb-2, ptc-1, F29C6.1, copb-1, vha-4, snr-6, tbg-1, lmn-1, noca-1, rho-1, F21D5.7, act-5, sec-23, cct-5, ptc-2, srpa-68, paa-1, arf-1, cct-6,
sar-1, csn-6, sec-24.1, hmgs-1, npp-10, ran-1, E03H4.8, rab-8, rpt-4, copa-1, dhc-1, nsf-1, dlc-1, sec-12, dyn-1, wee-1.3, rpt-3, ani-2, hsp-1

Gene list: multiple nuclei oocyte WBPhenotype:0001955
